Organism: Homo sapiens
Source: miEAA, NPInter mature

microRNAs (4):
- hsa-miR-10a-3p
- hsa-miR-4272
- hsa-miR-490-3p
- hsa-miR-649

microRNA set: COX6C
